# protein-arginine N-methyltransferase activity (GO:0016274)

Organism: Danio rerio
Source: FishEnrichr library GO Molecular Function 2018
Set type: genes annotated to a Gene Ontology molecular function

Genes (12):
prmt6, carm1l, prmt7, LOC556054, ndufaf7, prmt3, prmt8b, prmt9, carm1, prmt2, prmt5, prmt1
